renin-angiotensin regulation of aldosterone production
Homo sapiens, Gene Ontology annotations

The process in which an increase in active angiotensin stimulates the adrenal cortices to secrete aldosterone.

Identifier: GO:0002018
Parent terms: is a renal system process involved in regulation of systemic arterial blood pressure; is a regulation of aldosterone secretion; part of regulation of blood volume by renin-angiotensin
Aspect: biological process
Evidence codes: NAS non-traceable author statement

Genes annotated directly (2):
- AGTR1 (angiotensin II receptor type 1): involved in, NAS PMID:17159080
- AGT (angiotensinogen): involved in, NAS PMID:17159080
